GO term: endothelial to hematopoietic transition
Species: Canis lupus familiaris
Database: Gene Ontology annotations
Description: The generation of hematopoietic stem cells from hemogenic endothelial cells by a process that includes tight-junction dissolution and loss of cell polarity followed by delamination from the endothelium.
Identifier: GO:0098508
Parent terms: is a cell morphogenesis; is a delamination
Aspect: biological process
Evidence codes: IEA electronic annotation

Genes annotated directly (1):
- SPI1 (Spi-1 proto-oncogene): involved in, IEA
